Organism: Homo sapiens
Source: ChEA3, ARCHS4 co-expression library
Content: the 300 genes whose expression follows the factor's most closely across public RNA-seq samples

Co-expressed genes (300):
CD7, CD28, CISH, ITK, IL2RA, CCR4, ZBED2, ETS1, CTLA4, IKZF1, ZC3H12D, RASSF5, CD3E, CD5, IL2RB, RAC2, CD6, HLA-A, FURIN, RASAL3, CARD11, CD247, CCR8, CARMIL2, SH2D2A,
TAP1, BATF, IL2RG, PIK3CD, ARHGAP45, MYO1G, HAPLN3, STAT5B, HDAC7, ZAP70, ETV7, GIMAP1-GIMAP5, PCED1B, RASGRP1, CORO1A, ARHGEF1, S1PR4, AKNA, PIM2, IL10RA, ARHGAP30, PSD4, LCP2, CYTIP, TCF7,
TNFRSF1B, CSK, MAP4K1, TRAC, TNFRSF4, LAT, HLA-B, SPOCK2, FMNL1, ACAP1, ICOS, TBC1D10C, RAB43, SUN2, BCL2, ITGAL, WIPF1, CYTH1, CYLD, NFKB2, GPSM3, TMC8, TIGIT, LEF1, IL32,
LIMD2, JAK3, UBALD2, HCLS1, STAT6, EVL, BICDL1, FYN, EEIG1, DEF6, HLA-E, GBP2, SMAP2, PPP1R16B, CXCR5, IL4R, GPR174, IL16, GRK6, FGD3, DENND1C, SEMA4D, TNFRSF18, SH3BP1, BTN3A3,
NLRC3, STK10, FCMR, MLLT6, PBXIP1, WAS, GRK2, CD27, FAM78A, STAT1, PTPRC, KLF2, TRAF3IP3, SOCS1, PTPRCAP, CD4, CCDC88B, MOB3A, TNFRSF14, KLHDC7B, LSP1, GIMAP6, SELPLG, ADGRE5, LBH,
STAT5A, TMC6, B2M, TAP2, GMIP, CD37, CD53, TPT1, CRTC2, LAG3, CCND3, PGGHG, RASGRP2, ABCD1P5, ZBTB32, SEPTIN1, TRBC2, NLRC5, ICAM3, CBX3P9, TNFRSF25, SBNO2, SELL, CCDC88C, IL27RA,
APOL3, GVINP1, BTN3A1, JADE2, MFNG, PPP1R18, P2RY8, LIME1, STING1, NOP53, SASH3, CXCR3, TLE5, TRAT1, LCK, TRBC1, TGFB1, DGKA, RHOG, GIMAP4, RELB, ZDHHC18, RGS14, PSTPIP1, TAGAP,
GBP5, DENND2D, PRKACG, R3HDM4, CD2, RASA3, HLA-C, LFNG, KLF13, LCP1, BCL3, RCAN3, RPL38, SIPA1, CYFIP2, RBL2, FAS, PIM3, FGF6, PPM1M, DOCK10, ARID5A, ARRB2, P2RY10, PTPN6,
FLT3LG, RNF166, IL7R, PACS1, SIT1, GIMAP1, ARHGAP25, RARA, PSMB8, SP140, ERAP2, ARHGAP4, RPS6KA1, RRM2P2, STAT3, FNBP1, ABHD17A, EML3, CCDC22, STK4, GIMAP5, CD48, DOCK8, ATP8B2, TYK2,
KCNAB2, RHOH, CDKN1B, RAP1A, IRF4, WDR82, RPL28, TRAF1, ISY1-RAB43, SHKBP1, RPL10, PRKD2, CD3D, VDR, SLFN5, SLA, IRF2, CCR3, RNF213, RNF44, TBC1D4, PSME1, UBA52, PSMB9, JAML,
DOCK2, XAB2, SP110, IRF1, ADAM8, GZMM, GIMAP8, CCR6, FBRS, OR10J3, ABTB1, PIK3IP1, APBB1IP, SKAP1, PRKCH, SPATA13, NFATC1, TRAV26-1, CYTH4, KIF21B, PPP6R1, TRADD, FYB1, XPO6, ARHGEF3,
ZBTB7B, TRBV30, SAP25, CASP8, UBASH3A, PARP10, IL12RB2, RBM38, SECTM1, RIN3, CYBA, KIAA0040, FTH1P23, RASGRP4, LPXN, RPL13A, TIFA, IRF9, MSN, UNC13D, MVP, CLEC2D, MAP4K2, PAG1, CHMP7

Transcription factor: FOXP3 (forkhead box P3)
